Organism: Homo sapiens
Source: miEAA, GO Annotations indirect mature

microRNAs (45):
- hsa-miR-133a-5p
- hsa-miR-20a-5p
- hsa-miR-5091
- hsa-miR-222-3p
- hsa-miR-26b-5p
- hsa-miR-29b-2-5p
- hsa-miR-130b-3p
- hsa-miR-6131
- hsa-miR-145-5p
- hsa-miR-20b-5p
- hsa-miR-412-5p
- hsa-miR-1301-3p
- hsa-miR-17-5p
- hsa-miR-5011-5p
- hsa-miR-615-3p
- hsa-miR-519d-3p
- hsa-miR-30b-5p
- hsa-miR-574-5p
- hsa-miR-139-3p
- hsa-miR-221-3p
- hsa-miR-31-5p
- hsa-miR-106b-5p
- hsa-miR-30d-5p
- hsa-miR-6863
- hsa-miR-92a-3p
- hsa-miR-223-5p
- hsa-miR-6867-5p
- hsa-miR-4666a-5p
- hsa-miR-19b-3p
- hsa-miR-190a-3p
- hsa-miR-1277-5p
- hsa-miR-493-5p
- hsa-miR-187-5p
- hsa-miR-892a
- hsa-miR-30a-5p
- hsa-let-7e-5p
- hsa-miR-339-5p
- hsa-miR-548v
- hsa-miR-30c-5p
- hsa-miR-30e-5p
- hsa-miR-5092
- hsa-miR-138-5p
- hsa-miR-93-5p
- hsa-miR-1226-3p
- hsa-miR-29b-1-5p

microRNA set: DNA replication factor A complex (GO:0005662)
